Organism: Homo sapiens
Source: Human Phenotype Ontology gene annotations

Genes with this phenotype in their diseases (2):
- HNF1A (HNF1 homeobox A): type 1 diabetes mellitus 1 (OMIM:222100, 30/30)
- IL6 (interleukin 6): type 1 diabetes mellitus 1 (OMIM:222100, 30/30)

Phenotype: Decreased circulating 1,5 anhydroglucitol concentration
Concetration of 1,5 anhydroglucitol in the blood circulation is below the lower limit of normal.
Identifier: HP:0410050
Synonyms: Decreased level of 1,5 anhydroglucitol in serum; Decreased level of 1,5-AG in serum; Decreased level of 1,5-anhydro-D-glucitol in serum; Decreased level of 1,5-anhydroglucitol in serum
Parent terms: is a Abnormal circulating monosaccharide concentration
